GO term: guanosine tetraphosphate biosynthetic process
Species: Escherichia coli K-12
Database: Gene Ontology annotations
Description: The chemical reactions and pathways resulting in the formation of guanine tetraphosphate (5'-ppGpp-3'), a derivative of guanine riboside with four phosphates.
Identifier: GO:0015970
Synonyms: guanosine tetraphosphate (5'-ppGpp-3') biosynthesis; guanosine tetraphosphate (5'-ppGpp-3') biosynthetic process; guanosine tetraphosphate anabolism; guanosine tetraphosphate biosynthesis; guanosine tetraphosphate formation; guanosine tetraphosphate synthesis
Parent terms: is a purine ribonucleotide biosynthetic process; is a guanosine tetraphosphate metabolic process; is a purine ribonucleoside bisphosphate biosynthetic process
Aspect: biological process
Evidence codes: IEA electronic annotation

Genes annotated directly (3):
- relA (GDP/GTP pyrophosphokinase): involved in, IEA
- gpp (guanosine-5'-triphosphate,3'-diphosphate phosphatase): involved in, IEA
- spoT (bifunctional (p)ppGpp synthase/hydrolase SpoT): involved in, IEA
